Organism: Homo sapiens
Source: ChEA3 tissue library, fibroblast
Content: genes co-expressed with the factor in samples of this tissue

Co-expressed genes (300):
EIF2S2P4, CNTD1, MT-ND6, EME1, RP11-47I22.4, RPL35A, SRPK2P1, RP11-54D18.4, PIPSL, SPINK9, CCDC74BP1, RRAGC, RP11-432F4.2, TMEM184A, KB-1027C11.4, GS1-393G12.13, DEGS2, CCDC59, SNRNP35, CD72, BOLA2, MTND6P4, CMTM7, CAPS, FAM110A,
CCDC107, MRNIP, RPL23AP95, CAPN12, PLTP, UPF3AP3, RP1-37E16.12, MXD3, FAM149B1, RP11-1099M24.7, TMEM79, GPR62, RNF39, DLEC1, CIMIP2A, POLR1G, HSPE1P2, RPLP1, TREH, MTND6P3, ATP6V0E1, LSMEM2, TREX2, QTGAL, DHRS7B,
CCDC174, TAF10, NR1I3, PLD4, RPS26, UQCC2, SEC62, DOC2A, PHYKPL, NDUFAF3, EIF2S2P2, SUPT4H1, GGNBP2, RP11-315D16.2, OR2A25, MTCO2P12, EIF5B, AC141586.5, CATSPERH, RP11-341D18.2, RPL12P19, DALRD3, HOXC9, MRPL51, AC007192.4,
RP11-449H3.3, CIDEB, SRRM1P3, PURA, THOC2, CENATAC, CHRNE, DDTL, SLC39A4, RP11-159H20.3, SMC3, ARPC5L, ATP2A1, EIF2S2, ITFG2, NSRP1, AGBL5, SRP72, DAQB-143M3.10, AP4M1, NDUFA1, RPL13AP6, RP11-791G16.4, ARG2, MTND1P2,
RMND5B, RABEPK, RRP15, LTO1, LDLRAD2, EIF4A1P13, FSCN3, AL928654.7, CCDC34, KRTAP2-3, LRTOMT, MTND5P7, CLEC2B, RP11-745O10.4, TM2D3, RPF2, RPL7, FIP1L1, PRPF40A, MRPL20, RPL12P35, RPL17-C18orf32, FTH1P7, SLC5A2, ERP29,
FTH1P4, TMEM11, TAX1BP1, RPS27P15, PCMTD1P2, BRICD5, GOLGA4, SRD5A3, CWF19L2, SLCO1A2, BAZ1A, RAD9A, CXCR5, GPAT4, RAB24, RP11-583F2.1, RPL14, GALT, RP11-382N13.1, PCSK7, GPHRA, RPL5P9, PTCD1, CIITA, RP11-392P7.1,
CISD3, ARL5C, FAM133DP, PMFBP1, CSNK2B, WDR55, RP11-561B11.2, THOC7, PTGDR2, MTND6P22, GTF2F2, ROCK2, P2RX5-TAX1BP3, ESRP2, ABCF1, METRN, NDUFA6, MRPS16, TRNAU1AP, RPL3P4, CPAP, FAM204A, RPL12P12, RNASEH2C, MMP24,
MKI67P1, GS1-309P15.4, NEK5, AC008565.1, ZNF526, SMAGP, B3GNT4, DNAAF1, HEBP2, DNASE2, SEPTIN7P6, PDCD5P1, DGAT1, RP11-345J4.5, RP11-307A17.2, KMT2E, ESF1, KIF9, EMG1, MTDH, DYNC1I2, OGG1, RTRAF, AD000671.6, ANKRD36BP2,
LYAR, MPHOSPH8, PDZD7, PRICKLE4, FUZ, YIPF2, LMO4, RPL12P42, ZC3H13, METTL6, RNASEK-C17orf49, SPNS2, FKBP1C, ARL14EP, TAF13, FIBP, SAR1A, LINC02210, CDHR2, RP11-468E2.4, EAPP, CDC6, CNPY2, MT-ATP6, GINS3,
GBA1LP, RPSAP61, KLHL20, THRSP, OR7E12P, SMIM22, CTD-2207O23.10, ABCA13, PTPN11, RP11-543P15.1, BRD10, ZNF20, RP11-364L4.1, PPT2-EGFL8, ATP5MG, RAD50, ATP6V1C2, EPC1, RPS3AP5, HERC2P5, NPRL3, HERC2P8, NPB, WHAMM, CLEC7A,
MEFV, CHURC1-FNTB, FRG1BP, TCAF2, TCF23, ATAD3C, ST18, SMDT1, BRK1, PSPN, C1DP1, UBXN11, PINLYP, ZNF829, C2orf81, WNT9B, COMMD9, RPSAP1, POLD3, MNS1, NDUFB2, CFAP92, RP11-65B23.3, CHCHD1, ANKRD19P,
ANKRD36, DGCR6, IL18BP, TCHP, SEC14L4, NUTF2, PCCB, RP11-402K9.1, FAM221A, TMA16, BCLAF1P1, SERF1B, WDR83, RP11-420J11.1, PAQR4, RPSAP52, PCMTD1P3, AC156455.2, RPSAP53, GLIPR1L2, COPS6, RPL12P10, SLC7A10, HLA-DPB1, PRRG4

Transcription factor: ZNF385C (zinc finger protein 385C)
